Organism: Canis lupus familiaris
Source: Gene Ontology annotations
Aspect: biological process
Evidence codes: IEA electronic annotation

Genes annotated directly (2):
- BCR (BCR activator of RhoGEF and GTPase): involved in, IEA
- IL27RA (interleukin 27 receptor subunit alpha): involved in, IEA

Further genes annotated to more specific terms (3):
CCL28, CXCL12, CCL21

GO term: negative regulation of cellular extravasation
Any process that stops, prevents, or reduces the frequency, rate, or extent of cellular extravasation.
Identifier: GO:0002692
Synonyms: down regulation of cellular extravasation; down-regulation of cellular extravasation; downregulation of cellular extravasation
Parent terms: is a negative regulation of leukocyte migration; is a regulation of cellular extravasation
Regulates: negatively regulates cellular extravasation
Child terms with annotated genes: negative regulation of leukocyte tethering or rolling (3); negative regulation of T cell extravasation (1)
